Organism: Homo sapiens
Source: Gene Ontology annotations
Aspect: biological process
Evidence codes: IEA electronic annotation; IMP mutant phenotype; ISS sequence or structural similarity

Genes annotated directly (2):
- HNRNPD (heterogeneous nuclear ribonucleoprotein D): involved in, IMP PMID:24423872
- RBM4 (RNA binding motif protein 4): involved in, ISS; IEA

GO term: circadian regulation of translation
Any process that modulates the frequency, rate or extent of mRNA translation with a regularity of approximately 24 hours.
Identifier: GO:0097167
Synonyms: regulation of mRNA translation in response to circadian clock
Parent terms: is a regulation of translation; is a circadian rhythm
